Organism: Bos taurus
Source: Gene Ontology annotations
Aspect: biological process
Evidence codes: IEA electronic annotation; ISS sequence or structural similarity

Genes annotated directly (2):
- CEP250 (centrosomal protein 250): involved in, IEA
- CTNNB1 (catenin beta 1): involved in, ISS

Further genes annotated to more specific terms (1):
NEK2

GO term: regulation of centriole-centriole cohesion
Any process that modulates the extent to which the two centrioles within a centrosome remain tightly paired; may be mediated by the assembly and disassembly of a proteinaceous linker.
Identifier: GO:0030997
Parent terms: is a regulation of cell cycle process; part of centrosome cycle
Regulates: regulates centriole-centriole cohesion
Child terms with annotated genes: negative regulation of centriole-centriole cohesion (1)
